# RORC human tf ARCHS4 coexpression

Organism: Homo sapiens
Source: Enrichr library ARCHS4 TFs Coexp
Set type: genes whose expression correlates most with the named gene across public RNA-seq samples
Resource: http://amp.pharm.mssm.edu/archs4

Genes (299):
ABCG8, ABRA, ACAT1, ACSM5, ACTA1, ACTN2, ACTN3, ADH1A, ADH1C, ADH4, ADH6, ADPRHL1, ADSS1, AFM, AGL, AGXT, AKR1C4, AKR7A3, ALDH1L1, ALDH4A1, ALPK3, AMPD1, ANG, ANGPTL3, ANKH,
ANKRD2, ANKRD23, APCS, APOA5, APOBEC2, APOC4, APOC4-APOC2, ARHGEF37, ART1, ART3, ASB10, ASB11, ASB12, ASB2, ASPG, ATP2A1, AZGP1P1, BAAT, BHMT2, BIN1, C10orf71, C3P1, C4BPA, C6, C8A,
C8B, C8G, CA3, CACNA1S, CACNG1, CACNG6, CAND2, CAPN3, CASQ1, CAV3, CFHR1, CFHR2, CFHR3, CFHR4, CFHR5, CHRNA10, CIMIP2B, CKM, CKMT2, CLCN1, CLIC5, CMBL, CMYA5, COQ8A, CORO6,
COX6A2, COX7A1, CPB2, CRAT, CSRP3, CYP2C8, CYP2C9, CYP2D6, CYP2E1, CYP4A11, CYP4A22, CYP4F2, CYP8B1, DCAF6, DDIT4L, DES, DHRS7C, DMGDH, DPYS, DUSP13B, DUSP26, DUSP29, ECHDC2, ENO3, EPHX1,
ESRRA, F12, F13B, F7, F9, FBP2, FBXO40, FETUB, FHL1, FHL3, FITM1, FMO3, FMO5, FTCD, FXYD1, FYCO1, G6PC1, GAMT, GCGR, GJB1, GPD1L, GPT, GYS2, HAO1, HAO2,
HGFAC, HHATL, HPN, HPR, HRC, HRG, HSD17B6, HSPB6, HSPB8, IDI2, IL23R, INHBC, ITIH1, ITIH4, JPH1, JPH2, KBTBD12, KBTBD13, KCNJ11, KCNJ12, KIF1C, KLHL31, KLHL38, KLHL40, KLHL41,
KNG1, LBX1, LDB3, LDHD, LMOD2, LRRC14B, LRRC2, LRRC20, LRRC30, LRRC39, MACROD1, MAOB, MAT1A, MB, MBL2, MLXIPL, MSS51, MTARC2, MYADML2, MYBPC1, MYBPC2, MYF6, MYH1, MYH2, MYH7,
MYL1, MYL11, MYL2, MYL3, MYLK2, MYO18A, MYO18B, MYOM1, MYOM2, MYOM3, MYOT, MYOZ1, MYOZ3, MYPN, NEB, NMRK2, NRAP, NT5C1A, OBSCN, OGDH, ORM2, PACSIN3, PAH, PDE4DIP, PDLIM3,
PEBP4, PERM1, PFKFB1, PGAM2, PGM1, PHKA1, PHYH, PLG, PLPP7, PON1, PPDPFL, PPP1R1A, PPP1R3A, PPP1R3B, PPP1R3C, PRKAG3, PROB1, PROC, PROZ, PTP4A3, PYGM, RBM24, RP11-167N4.4, RP11-451G4.2, RP11-766F14.2,
RP4-608O15.3, RP5-966M1.6, RPL3L, RPL7P3, RRAD, RTN2, RYR1, S100A1, SAA4, SCN4A, SEMA6C, SERPINA6, SERPINC1, SGCA, SGCG, SH3BGR, SHISA4, SLC22A1, SLC22A7, SLC25A4, SLC25A47, SLC28A1, SLC2A2, SLC38A3, SLCO1B1,
SLN, SMCO1, SMPX, SMTNL1, SMTNL2, SMYD1, SNTA1, SPEG, SRL, STAC3, STBD1, STYXL2, SVIL, SYNM, SYNPO, SYNPO2, SYNPO2L, SYPL2, TACC2, TAT, TCAP, TCEA3, THEMIS, TMEM38A, TMEM52,
TMOD4, TMPRSS6, TMT1A, TNNC1, TNNC2, TNNI1, TNNI2, TNNT1, TNNT3, TPM2, TRDN, TRIM54, TRIM63, TRIM7, TXLNB, UCP3, UGT2B10, UGT2B7, UNC45B, UROC1, USP13, VGLL2, XIRP2, YIPF7
